# HSFY1 (heat shock transcription factor Y-linked 1)

Organism: Homo sapiens
Source: ChEA3, GTEx co-expression library
Content: the 300 genes whose expression follows the factor's most closely across GTEx samples

Co-expressed genes (300):
MIR4718, SNORD65C, MIR520D, DAOA, MIR107, MIR3168, MIR1185-2, TTTY9A, CGB3, MIR302E, TMED3, LINC02060, FUT6, FAM3D, SNORD3G, FALEC, EPIST, MIR4325, IFT20, KCNK10, DLG1, LINC01269, MKRN2OS, CSTA, COA3,
DEFA8P, LRRC26, CIMAP2, CCDC160, MIR4710, MIR892B, KLHDC10, MIR5009, RPP38-DT, SPRR3, SERPINB3, LYPD2, RNF223, TRH, FAM167A-AS1, KRT4, NUCB2, CMAS, OTOP3, PDIK1L, DNASE2B, NHLH2, FAM3B, ECE2, NRG4,
MAP3K9, LINC00330, HID1, BICDL2, PALS1, MAL, PRDX5, MUC21, KLK12, FUT3, EXD2, RBMS1, ENTPD3, CYSRT1, OPALIN, CLDN10, NEGR1-IT1, TPD52, ACHE, SNORD114-28, TMPRSS11E, PYCR1, ECM1, PRSS16, MIR4790,
VARS2, ACSL3, ZNF664, CLCN3, GRK5, COMTD1, HDAC7, MUC20, GJB6, PDIA2, TMEM51-AS1, CPNE8, UBL3, LINC01829, OR7E14P, SPX, STING1, CEP41, TECR, AQP12B, GCAT, ACOT9, DIO2-AS1, CRACR2B, CELP,
TEX14BP, MUC22, COLGALT1, LINC01950, PITX1, OTP, LINC02303, SH3BGRL2, SPINK7, PRSS27, VSIG10L, TPRN, CALHM2, NAA20, AGFG2, ADGRF1, LRATD2, ELAPOR1, TAFA4, TGM7, LRP11, STK39, ZNFX1, ZDHHC2, TBC1D24,
TXNL1, MIR3910-1, TMPRSS11D, RAET1L, PTF1A, HSBP1, PAX9, CDS1, GLRA2, MSN, FUT9, HSFY2, TXNDC17, MACO1, ZNRF1, LINC02538, PRXL2C, CRISP3, GALNT7, FAM162A, SMAGP, CXXC4, TRIM2, SERPING1, SLC12A4,
DNAJC5, PITHD1, IL12A-AS1, RAET1G, SLC18B1, KRT13, MAGI3, RNF170, BARX2, EHF, RHCG, ANXA1, SP100, CHSY1, SCOC, DSC2, OR14A16, C1R, GPT2, NMU, KAT2B, MEF2A, TCN1, SH2B3, MAP3K3,
GJB2, TMEM43, CFTR-AS1, SLC39A1, RASAL1, ATP6V1D, CTTNBP2, PML, ATP13A2, TMED11P, RALGPS1, NIPAL3, CMTM4, PAFAH1B3, RHOC, ANKRD62, LINC02110, APOL3, TMED6, FABP12, FMO9P, CEACAM16, SPRR1A, ARFGEF3, TBC1D30,
UGT1A7, KIF21A, AQP12A, PRSS22, SWAP70, PLXDC2, CHST12, ADM2, FBXO34, NHERF1, CNFN, OR10G4, PDCD6, SNORD116-30, RASSF1, SLC44A3, MIR5587, TTC9, TMPRSS11A, PSMD10, ERICH1, PEX11B, PTPN12, MYO6, AMER2,
STOX2, OSBPL5, KCNH8, SHTN1, CNKSR1, MIDEAS, TP53I3, GALR3, SYDE1, YIPF4, GALNT3, BRSK2, SLC35F3, NEDD9, STMP1, OR2H2, CCP110, GOLPH3L, LINC02178, C1S, FKBP11, CERS4, PLEKHG2, CBR3-AS1, SLC4A4,
ACVR2B, PLPP5, ATXN3, MSGN1, DLG3, PAIP2B, PROS1, TRIM49D2, ALDH3A1, RADIL, ZNF548, ANKRD54, FBLN5, SEC11C, SYBU, LAMA2, CRABP2, TTC22, ITGB5, SLCO1A2, TGM3, SIM2, WWC1, CPB1, KIF1B,
RBPJL, AP1M2, DLGAP1-AS5, ATXN7L3B, FAM87A, TIMCC, ATP1B1, TRPM3, ATMIN, DDR1, DSG1-AS1, IGLON5, FBH1, DNM3, CHST14, PHLDA1, PIEZO1, MAP3K21, ARHGAP21, GBP6, CTRB1, GRAMD1C, TANC1, PLA2G12A, ETS2
